# Breast_Iyengar03_10genes_Up

Organism: Homo sapiens
Source: GeneSigDB
Tissue: Breast
Study organism: Human
Platform: Custom cDNA Array
Source paper: PMID 14508521, Table11

Genes up regulated in MCF-7 breast cancer cells in response to adipocyte-secreted factors

Genes (8):
ATF3, IGF2, ISG20, ITGA2, MMP1, NFKB1, SOX9, STC1
